Organism: Drosophila melanogaster
Source: FlyEnrichr library GO Biological Process GeneRIF Predicted zscore
Set type: genes predicted for the term from their co-expression with genes already linked to it

Genes (103):
- Ada3 (transcriptional Adaptor 3)
- aph-1 (anterior pharynx defective 1)
- Aps (Aps pyrophosphatase)
- asl (asterless)
- atms (antimeros)
- aurB (aurora B)
- B52 (B52)
- borr (borealin-related)
- Bub3 (Bub3)
- Caf1-55 (Chromatin assembly factor 1, p55 subunit)
- Cbp80 (cap binding protein 80)
- Cdc6 (Cell division cycle 6)
- Cdk1 (Cyclin-dependent kinase 1)
- Cep135 (Centrosomal protein 135kDa)
- Cp190 (Centrosomal protein 190kD)
- CSN1b (COP9 signalosome subunit 1b)
- csul (capsuleen)
- CtBP (C-terminal Binding Protein)
- Ctps (CTP synthase)
- CycC (Cyclin C)
- dan (distal antenna)
- danr (distal antenna-related)
- Dcp-1 (Death caspase-1)
- Delta (delta)
- Dlish (Dachs ligand with SH3s)
- Doc1 (Dorsocross1)
- Doc2 (Dorsocross2)
- Doc3 (Dorsocross3)
- Drice (Death related ICE-like caspase)
- dUTPase (Deoxyuridine triphosphatase)
- ea (easter)
- ebi (ebi)
- ed (echinoid)
- egg (eggless)
- eIF4B (eukaryotic translation initiation factor 4B)
- exd (extradenticle)
- fzy (fizzy)
- gammaTub23C (gamma-Tubulin at 23C)
- Gen (XPG-like endonuclease)
- glo (glorund)
- Grip75 (Grip75)
- HDAC1 (Histone deacetylase 1)
- Hel25E (Helicase at 25E)
- HP1c (Heterochromatin Protein 1c)
- Hpf1 (Histone PARylation factor 1)
- hpo (hippo)
- Hus1-like (Hus1-like)
- Inx2 (Innexin 2)
- Inx3 (Innexin 3)
- JMJD6 (Jumonji domain containing 6)
- Kap-alpha3 (karyopherin alpha3)
- Kdm4A (Lysine demethylase 4A)
- kuk (kugelkern)
- Lac (Lachesin)
- lwr (lesswright)
- M1BP (Motif 1 Binding Protein)
- mago (mago nashi)
- mav (maverick)
- MED24 (Mediator complex subunit 24)
- mod(mdg4) (modifier of mdg4)
- MRG15 (MORF-related gene 15)
- mts (microtubule star)
- mTTF (mitochondrial transcription termination factor)
- mtTFB2 (mitochondrial transcription factor B2)
- Nek2 (Nek2)
- neur (neuralized)
- Nrt (Neurotactin)
- O-fut1 (O-fucosyltransferase 1)
- Panx (Panoramix)
- pbl (pebble)
- pch2 (pachytene checkpoint 2)
- pea (peanuts)
- pnut (peanut)
- polo (polo)
- pont (pontin)
- Ptp61F (Protein tyrosine phosphatase 61F)
- put (punt)
- r2d2 (r2d2)
- Rcc1 (Regulator of chromosome condensation 1)
- Ref1 (RNA and export factor binding protein 1)
- Sce (Sex combs extra)
- Septin5 (Septin 5)
- shg (shotgun)
- SkpA (SKP1-related A)
- slx1 (nuclease slx1)
- Smn (survival motor neuron)
- smo (smoothened)
- Snr1 (Snf5-related 1)
- Spc25 (Spc25)
- spo (spook)
- Spt6 (Spt6)
- Stim (Stromal interaction molecule)
- Su(H) (Suppressor of Hairless)
- Su(var)3-9 (Suppressor of variegation 3-9)
- sub (subito)
- SuUR (Suppressor of Under-Replication)
- Tctp (Translationally controlled tumor protein)
- tgo (tango)
- tld (tolloid)
- Uba2 (Ubiquitin-like activating enzyme 2)
- Utx (Utx histone demethylase)
- wg (wingless)
- wls (wntless)

Gene set: negative regulation of protein import into nucleus (GO:0042308)
